Organism: Gallus gallus
Source: miEAA, miRBase Seed family mature

microRNAs (1):
gga-miR-1709

microRNA set: GGAAUGA
